Disease: Timothy syndrome
Species: Homo sapiens
Database: DisGeNET, all sources
UMLS: C1832916
Class: Disease or Syndrome

Score 0.3 or more (1):
CACNA1C

Score below 0.1, mostly text-mined (31):
TYMS, GH1, VDR, AMELX, C1QBP, CACNA1F, CD8A, CDK5, CDX2, GPT, GSK3B, ING2, KCNJ2, KCNQ1, PEX13, SHOX, SLC12A3, SPINT1, ST14, TH, TP53, TSC1, VDI, OGA, RPGRIP1L,
TESC, CHPT1, GRHL3, DHDDS, SHANK3, HEXD
